Organism: Homo sapiens
Source: miEAA, GO Annotations indirect mature

microRNAs (42):
- hsa-miR-5193
- hsa-miR-4537
- hsa-miR-660-3p
- hsa-miR-1247-5p
- hsa-miR-6752-5p
- hsa-miR-1470
- hsa-miR-587
- hsa-miR-6763-3p
- hsa-miR-4787-5p
- hsa-miR-3689d
- hsa-miR-188-5p
- hsa-miR-6880-5p
- hsa-miR-25-3p
- hsa-miR-6745
- hsa-miR-4772-3p
- hsa-miR-455-3p
- hsa-miR-6851-5p
- hsa-miR-7113-3p
- hsa-miR-5088-3p
- hsa-miR-7110-5p
- hsa-miR-5587-3p
- hsa-miR-6086
- hsa-miR-6516-5p
- hsa-miR-4651
- hsa-miR-6800-3p
- hsa-miR-6842-5p
- hsa-miR-7847-3p
- hsa-miR-4287
- hsa-miR-363-5p
- hsa-miR-6499-3p
- hsa-miR-6866-3p
- hsa-miR-20a-3p
- hsa-miR-498-5p
- hsa-miR-3692-3p
- hsa-miR-4685-3p
- hsa-miR-377-5p
- hsa-miR-6867-3p
- hsa-miR-4707-5p
- hsa-miR-608
- hsa-miR-1224-3p
- hsa-miR-4667-3p
- hsa-let-7e-5p

microRNA set: testosterone 16-beta-hydroxylase activity (GO:0062184)
